Organism: Danio rerio
Source: Alliance of Genome Resources curated wild-type expression
Aspect: zebrafish anatomy

Genes expressed here (1):
- reln (reelin): (Larval:Day 5, immunohistochemistry) PMID:29429939; (Larval:Protruding-mouth, immunohistochemistry) PMID:29429939

Further genes annotated to more specific terms (17):
- abhd12 (abhydrolase domain containing 12, lysophospholipase)
- adra2a (adrenoceptor alpha 2A)
- gdnfa (glial cell derived neurotrophic factor a)
- grid2 (glutamate ionotropic receptor delta type subunit 2)
- grm5a (glutamate metabotropic receptor 5a)
- inaa (internexin neuronal intermediate filament protein, alpha a)
- inab (internexin neuronal intermediate filament protein, alpha b)
- kiss1ra (KISS1 receptor a)
- maoa (monoamine oxidase a)
- mir92b (microRNA 92b)
- mpz (myelin protein zero)
- pcdh19 (protocadherin 19)
- pink1 (PTEN induced kinase 1)
- ppp1r1b (protein phosphatase 1, regulatory (inhibitor) subunit 1B)
- pvalb7 (parvalbumin 7)
- roraa (RAR-related orphan receptor A, paralog a)
- slc17a7a (solute carrier family 17 member 7a)

Structure: tectal neuropile
Neuronal tissue that is the arborization field for the majority of the ganglion cell axons,  it also holds other incoming axons, for example, from the pretectum and the contralateral tectum, as well as the dendrites and axons of tectal interneurons and projection neurons.
Identifier: ZFA:0005907
Parent terms: is a anatomical entity; is a multi-tissue structure; part of optic tectum
Child terms with annotated genes: stratum fibrosum et griseum superficiale (11); stratum marginale (6); stratum opticum (7); stratum griseum centrale (4); stratum album centrale (8)
